# nucleolar chromatin organization

Organism: Danio rerio
Source: ZFIN single-gene phenotypes, by affected structure or process
Aspect: biological process

Any process that results in the specification, formation or maintenance of the physical structure of nucleolar chromatin.

Genes whose perturbation gives this phenotype (1):
- ddx11 (DEAD/H-box helicase 11): (process quality) WT + MO2-ddx11 ZDB-PUB-150620-6; (process quality) WT + MO1-ddx11 ZDB-PUB-150620-6

Identifier: GO:1990700
Synonyms: establishment or maintenance of nucleolar chromatin architecture; nucleolar chromatin organisation
Parent terms: is a chromatin organization; part of nucleolus organization
